Gene set: Myofibrillar myopathy
Species: Homo sapiens
Database: Enrichr library Rare Diseases GeneRIF Gene Lists
Set type: genes associated with a disease
Resource: https://www.ncbi.nlm.nih.gov/gene/about-generif

Genes (25):
- ACTA1 (actin alpha 1, skeletal muscle)
- ANKRD2 (ankyrin repeat domain 2)
- BAG3 (BAG cochaperone 3)
- CFL2 (cofilin 2)
- CRYAB (crystallin alpha B)
- DES (desmin)
- DNAJB6 (DnaJ heat shock protein family (Hsp40) member B6)
- FHL1 (four and a half LIM domains 1)
- FLNC (filamin C)
- HSPB8 (heat shock protein family B (small) member 8)
- IL1B (interleukin 1 beta)
- KY (kyphoscoliosis peptidase)
- LDB3 (LIM domain binding 3)
- LMNA (lamin A/C)
- MYH7 (myosin heavy chain 7)
- MYOT (myotilin)
- MYOZ1 (myozenin 1)
- PRKCA (protein kinase C alpha)
- PRKCH (protein kinase C eta)
- PRKCZ (protein kinase C zeta)
- PYROXD1 (pyridine nucleotide-disulphide oxidoreductase domain 1)
- SYNM (synemin)
- TARDBP (TAR DNA binding protein)
- TP53 (tumor protein p53)
- TTN (titin)
